Structure: ABarappap
Species: Caenorhabditis elegans
Database: WormBase anatomy annotations
Description: embryonic cell
Identifier: WBbt:0006569
Parent terms: is a embryonic cell

Genes expressed here (4):
- egl-18 (Putative transcription factor egl-18): WBPaper00004833
- elt-6 (Transcription factor elt-6): WBPaper00004833
- hcp-3 (Histone H3-like centromeric protein hcp-3): uncertain, WBPaper00005281
- hlh-2 (Helix-loop-helix protein hlh-2): WBPaper00002826

Genes expressed here: WBPaper00040986 (19):
- B0310.2 (C2H2-type domain-containing protein;Putative zinc finger protein B0310.2)
- C25D7.10 (TPT domain-containing protein)
- ceh-21 (Homeobox protein ceh-21)
- ceh-6 (Homeobox protein ceh-6)
- cep-1 (Transcription factor cep-1)
- dhhc-10 (Palmitoyltransferase)
- die-1 (C2H2-type domain-containing protein)
- dpl-1 (Transcription factor dpl-1)
- egl-27 (Egg-laying defective protein 27;GATA-type domain-containing protein)
- F21D5.9 (C2H2-type domain-containing protein)
- fkh-4 (Forkhead box protein fkh-4)
- gadr-1 (pseudo)
- hnd-1 (Hand transcription factor 1)
- lin-11 (Protein lin-11)
- lin-26 (Transcription factor lin-26)
- moe-3 (CCCH-type zinc finger protein moe-3)
- myrf-2 (Myelin regulatory factor homolog 2, N-terminal)
- pbrm-1 (Bromo domain-containing protein;HMG box domain-containing protein)
- sup-37 (C2H2-type domain-containing protein)
